Set: GOBP_DIRECT_OSSIFICATION
Species: Mus musculus
Database: MSigDB 2026.2.Mm, GO biological process
Description: direct ossification
Exact source: GO:0036072

Members (6):
- Axin2 (axin 2)
- Fgf18 (fibroblast growth factor 18)
- Git1 (GIT ArfGAP 1)
- Mn1 (Mn1 proto-oncogene, transcriptional regulator)
- Mmp2 (matrix metallopeptidase 2)
- Col1a1 (collagen, type I, alpha 1)
